Organism: Rattus norvegicus
Source: MSigDB C2, Enrichment Map gene sets
Note: members projected from human orthologs

Genes (28):
Actn1 Adam12 Ccl5 Cxcl12 Cxcr4 Dnm2 F2 Fgf2 Fgf6 Fgfr1 Fn1 Gipc1 Itga5 Itgb1 Lama1 Lama3 Mdk Mmp9 Nudt16l1 Plg Prkca Prkcd Ptk2 Rac1 Rhoa
Sdc4 Sdcbp Tfpi

Pathway: PID_SYNDECAN_4_PATHWAY
